Organism: Mus musculus
Source: TFLink, small- and large-scale evidence (part 4 of 4)

Targets, continued:
Hnrnpul1, Cd74, Zfp692, Clec1b, Aurkaip1, Lrr1, Meiob, Stx7, Col25a1, Epb41, H1f2, Ifngr1, Zfp90, Atic, Tax1bp1, Zfp551, Lix1, Esrp1, Bend6, Usp9x, Ppp6c, Dnai4, Ndc80, Atp6v1g1, Alas1,
Actl6a, Zfp473, Lpcat4, Hacd3, Klf9, Pkm, Eef1akmt4, Dip2a, Atg4b, Maco1, Ncapg2, Tubb2a, Ica1, Nxt1, Sgcb, Tmem63a, Gtpbp4, Bccip, Ddx17, Cit, Maoa, Fhl4, Pag1, Rpn2, Trmt10b,
Sec11c, Dnajb6, Acd, Tgtp2, Kpna3, Sfr1, Cnppd1, Padi2, Frat1, Vezf1, Ercc5, Pcnx3, Gm9949, Rragc, Twsg1, Vdac2, Pcgf3, Stard8, Mon2, Galnt1, Rbm39, Adarb1, Dhtkd1, Rcor2, Mrpl30,
Fam216a, Pip5k1b, Lztr1, Nme6, Arl6ip1, Ahcyl2, Dmpk, Sema3f, Prdm16, Nfyb, Os9, Zfyve27, Med6, Casd1, Cep63, Mlf2, Il11ra1, Epm2aip1, Eef1b2, Pbx1, Nadk, AI987944, Lmo2, Casp1, Gulp1,
Slc25a51, Eipr1, Dclre1a, Irak1bp1, Rnf144a, Rpf2, Rnaseh1, Arhgap26, Vmn1r11, Ttll11, Pitpnm2, Prss43, Polrmt, Dcp1b, Tmem51, Psmc3ip, Slx4ip, Cyria, Bbs5, Cldn5, Calcrl, Ccnb2, Npdc1, Ifitm6, Cimip5,
Rab7, Zfp579, Skida1, Ykt6, Polr1h, Zfp398, Treml4, Rasgrp4, Mrps2, Cct2, Ftsj1, Nfyc, Zfp1003, Aspscr1, Ddt, Celsr1, Prpf39, Slc35f6, Itpkb, Bicc1, Nono, Vps37a, Rras2, Cfap298, Cotl1,
Ccnc, Slx9, Polr3c, Luc7l3, Adap2, Rab22a, Mark3, Ambra1, Atraid, Efcab11, Rbm19, Pira13, Gm13278, Ccdc174, Hnrnpk, Ddx25, Rsph14, Echdc1, Lrrc32, Zfand6, Ddx23, Tti2, Zbtb35, Pgpep1l, Lss,
Kif5c, Nt5e, Tomm40l, Senp1, Spsb3, Cldnd1, Hnrnpa1, Tnp2, Npc2, Fcrl1, Dhrs11, Tmem201, Plrg1, Ninj1, Foxn3, Fam131b, Havcr2, Ddx52, Zfp971, Anp32a, Socs3, Bud23, Nars1, Hivep1, Igf1,
Pcdh19, Elp4, Mroh9, Fam20c, Elf1, Asb8, Cox7c, Psmb6, Gxylt1, Ajm1, Adora2a, Dgkd, Zfp109, Plekhh1, Dync1h1, Ccar2, Polr2c, Zfp455, Fgd2, Hsp90ab1, Zfp69, Inhca, Tia1, Ctnnbip1, Dennd4c,
Trim24, Egr2, Mrpl11, Uck1, Cox6b2, Lyrm4, Helb, Prr7, Pepf, Cnih4, Bscl2, Rrp7a, Bora, Clasp2, Wdr75, Dalrd3, Rin3, Clk1, Crip1, Pecam1, Pde12, Prc1, Slc66a2, Acat1, Isg20l2,
Nit2, Gpr75, Kif3c, Gcat, Psenen, Nomo1, Pmm1, Akap10, Ncaph, Man2a1, Il12rb2, Tspan4, Hectd3, Kmo, Plbd2, Mcoln1, Rgs12, Tiam1, Pou2af3, Tnks, Tmem245, Gypc, Vti1b, Ifrd1, Crtc2,
Rae1, Alpk1, Mgat2, Kin, Endog, Mrpl18, Zfp609, Zfp383, Trim8, Hspa1l, Rab6a, Cdc20b, Dgcr2, Cpt2, Ccdc92, Atg16l2, Cux1, Papolg, Ube2b, Sh3yl1, Fgl2, Lrrc24, Lgr6, Ccdc15, Rhbdl3,
Ttpal, Inca1, Eloc, Calu, Kifc2, Gosr2, Dab2, Clk2, Ccne2, Rhobtb3, Zrsr2-ps1, Dnaaf10, Cops3, Clip1, Ube2v2, Herpud1, Abca2, Neil3, Usf3, Nsmce4a, Cfap54, Slc11a1, Fyco1, Adgrl3, Stat5b,
Extl2, Srsf1, Rabl6, Tnip1, Nelfb, Nectin2, Creg1, Tkt, Sema7a, Gnptab, Ttbk2, Carmil3, Serpini1, H2bc14, Cpm, Prkcsh, Gsk3b, Flad1, Rpl17, Tmem220, Cct3, Szrd1, Afap1l2, Ndfip1, Rbck1,
Foxp2, Tube1, Tas1r3, Fbxo11, Socs5, Gm10382, Hbs1l, Cenpx, Eeig1, Mturn, Timm10, Lrrc73, Chfr, Ppp1r3d, Mob4, St14, Ubxn4, Fastk, Capn10, Ttc39d, Them6, Blnk, Taok3, Fbxl5, Nkapd1,
Churc1, Mblac2, Swap70, Il33, Dhx15, Gna12, Ifi206, Dhodh, Scrn2, Nup85, Pafah2, Mmut, Gramd1a, Ccnt2, Tecpr2, Ackr3, Kynu, Prrt2, Tfip11, Cops2, D130043K22Rik, Dazap2, Tnfsfm13, Prr5, Mmp11,
Chtop, Oscp1, Syp, Pum3, Rbm4, Coq4, Anapc2, Eif3i, Rsad1, Mospd2, Tmed1, Zfp787, Sulf2, Haus2, Casp8, Wdr11, 4921504E06Rik, Ncoa1, Zfp354c, Syn1, Afg1l, Prkca, Pnkp, Fkbp2, Mapkap1,
Ppp2r2d, Pmpca, Mtnd4, Gm9903, Top1, Ifngr2, Alpl, Atg16l1, Foxa3, Fubp1, Zfp277, Ank, Dnttip2, Kank2, Fbxw7, Rtp4, Nelfe, Chst11, Timm22, Ehbp1, Arhgap24, Palb2, Hoxb1, Zfp354b, Zfp518a,
Pno1, Senp6, Fgf9, Rfesd, Krtcap3, Tmem140, Uqcc5, Cib1, 2610318N02Rik, Noazfp, Ltbp2, Rpusd4, Smc2, Zfp597, Ppm1g, 4930522L14Rik, Cd80, Ppp1ca, Trib3, Chchd2, Ddx1, Uso1, Zmym5, Coa7, Cstb,
Csnk1e, Lsmem1, Klhl6, Selenoo, Cdkn2b, Trim59, Drc3, Wdr13, 2310022A10Rik, Hmgb2, Sys1, Ramac, Zfp456, Tubgcp3, B3gnt2, Nup160, Prkar2b, Trp53bp1, Cgrrf1, Trappc9, Slc40a1, Gpr18, Fbxo30, Zbtb42, Anln,
Mospd3, Pnrc1, Fig4, Osgepl1, Rsl1d1, Mtln, Usp18, Pnkd, Cfap36, Zfp40, Sv2c, Cebpz, Yif1a, Nop10, Nbdy, Fam161b, Coq9, Zfp267, Nkx1-1, Mau2, Gprasp1, Zfp772, Dym, Igkv5-48, Vps41,
Nemf, Abr, Sdad1, Dusp22, Tmem198, Taf5, Madd, Rhag, Prdm5, Cherp, Fxr1, Cblb, Tuba1b, Ncf2, Lrrk2, Tnfrsf23, Cope, Aspm, Cdc14b, Zfp324, Zbed3, Cryz, Cadm2, Pusl1, Btbd7,
Arsg, Gpbp1l1, Ripk1, Eif2b5, Klf16, Cd300c2, Ddx31, Pigc, Lcorl, Hmg20a, Psma2, Ywhaz, Pygb, Smg9, Anapc4, Cast, Amot, Stam2, Paip2, Usb1, Rad51b, Ptrh1, Nop53, Ugp2, Kif20b,
Niban1, Rbpj, Nars2, Galnt10, Clock, Gbp6, Zbtb37, Trbj1-1, Ftsj3, Csf2rb2, H2ac12, Icosl, Smg1, Pdzd11, Tspyl1, Adamts3, Tstd2, Ier5l, Mgst1, Rhof, Nup155, Pyurf, Hcst, Hsf1, Xrcc5,
Cdyl, Duoxa2, Mysm1, Hvcn1, Igkv11-125, Eef1akmt3, Cdkn2d, Was, Fbxo24, Gm26938, Atp10d, Cnpy4, Rabgap1, Slc2a13, Mx1, Pcna, 9430015G10Rik, Tor2a, Gm13283, Itpka, Cyp20a1, Nhej1, Rbbp5, Pigm, Zfp661,
Dcakd, Zdhhc14, Gprin1, Ankrd1, Ttc21b, Tmbim6, Mtres1, Nsmce2, Zmym1, Mzb1, E2f8, Ganc, Ctns, Heatr5a, Nt5c3b, Plod2, Samd15, Cyld, Nrip1, Prkra, Hspa5, Abcb4, Dhx58, Mtfr1, Ctnnal1,
Zfp956, Dek, Tpgs1, Cdk1, Cnep1r1, Igkv6-17, Pex14, Atf3, Scimp, Gimap6, Arl4d, Slc35c1, Aldh7a1, Snrpa, Ttc21a, Sf3b4, Skic3, Eeig2, Npcd, Cmas, Mdh1, Nradd, Pcgf5, Aarsd1, Wrap53,
Adrm1, Chtf8, 4930519G04Rik, Xndc1, Mllt10, Rab1b, Emc10, Zfand4, Esco2, H2ac15, Ahi1, Sucla2, Tmed8, Hip1, Eif5a2, Shroom1, Zfp629, Ptprj, Notch1, Trim12c, Lrch3, Hcls1, Gpank1, Faf2, Tmc8,
Katnb1, Alg3, Lrrc75a, Sumf1, Ltv1, Tbkbp1, Bbs4, Naa38, Zfp646, Gm27029, Plekha3, Alg5, Pdcd2l, Usp45, Bcl7c, Itgal, Atg9b, Ccdc85b, Vps4a, Ssh2, Icam2, Kat5, Top3a, Pmpcb, Cntln,
Zfp329, Limk2, Dock7, Mrpl41, Prn, Sil1, Bhlha15, Klhl14, Dctpp1, Zswim6, Cox7b, Kcnc1, C2cd5, Phf11, Cyb5a, Gtf2ird1, Cers6, Tmem120a, Hopx, Zfp326, Zfp341, Braf, Mtfr1l, Inpp4b, Capn1,
Avpi1, Kcnh4, C2cd2l, Pfdn4, B3gnt9, Tcea1, Abcb7, 4930553M12Rik, Rbbp8, Pdcd6ip, Rac1, Aip, Pop1, Rrm2, St3gal4, Tmsb15b1, Nos1ap, Ghdc, H2ac18, Cth, Triobp, Fzr1, Pura, Lsm14b, Pitpnm1,
Tmtc3, Gga2, Tmpo, Stk38l, A930009A15Rik, Exosc5, Acox1, Vwa3b, Psmd8, Mfsd1, Orm1, Pex19, Atad2b, Lsm8, Npm3, Pagr1b, Cep78, Ndufa13, Osgin1, Tagln2, Csf2, Rassf3, Emd, L3mbtl2, Prcc,
Tmem176b, Emc2, Slx1b, Man1a2, Baz1b, Aimp2, Txnrd3, Pdcd10, Rogdi, Mrpl24, Unc45a, Rabep1, Mfsd11, Esco1, Taf1a, Ffar4, Gse1, Ccdc122, Map1a, Fmc1, Il6st, Dzip3, Col26a1, Tmem67, Heg1,
Prmt9, Sri, Eci2, Vps13c, Zbtb6, Ptgs2, Pus7, Ctr9, Aldoc, Ndufb9, Nlrp1b, Mon1b, Gpatch2, A330017A19Rik, Zfp120, Hoxa10, Snhg16, Edem2, Rell1, Isyna1, Slc6a9, Imp3, Nek9, Vsir, Zbtb7a,
Wdr90, Prpf4, Gabpa, Tgfb2, Cyp4f18, Pou2af1, Ppp2r1a, Zfp57, Hps5, Armcx3, Il4i1, Pbld2, Tpt1, Slc30a3, Psmc5, Slc15a4, Adtrp, Atp6v1h, Sec24d, Miga1, Dclk2, Dolk, Camk2g, Arg2, Mvd,
Pbk, Gtpbp8, Glg1, Sf1, Slc25a23, Tspear, Rad54l2, Daam1, Dars2, Adipor1, Slc16a13, Upf2, R3hcc1l, Spib, Mtnd6, Pum1, 9530068E07Rik, Rb1cc1, Syt3, Glis3, Exog, Fdx2, Crtap, Nup210, Axdnd1,
Jade1, Fcgr1, Tra2b, Tmem222, Pfpl, Leprotl1, Med22, Selenof, Lta4h, Trip4, Tomm70a, Hcn3, Rtf1, Ska2, Brd1, Rbmxl1, Rhoq, Txndc9, Bub1, Atp1a1, Epc2, Actr1b, Cebpd, Nemp1, Inafm1,
Cmtm8, Map1lc3b, Dnmbp, Acss1, Angel1, Gm27021, Abhd4, Elk3, Oxnad1, Asah1, Adamtsl2, Adi1, Otud3, Myadm, Trim35, Rbm7, Clec12a, Dusp6, Tm2d1, Ufsp1, Paics, Gm14410, Nbeal1, Zfp41, Nmnat1,
Vgll3, Rad50, Xpot, Sema6d, Arhgap31, Flot1, Serinc4, Polr2i, H2bc3, Mterf3, Tmsb10, Tulp4, Smtn, Ptges3, Rasal1, Ctdsp2, Arid1a, Dmd, Acot13, Ddx56, Setd1b, Utp15, Gusb, Ebi3, Api5,
Tigd5, Ralgds, Asap3, Tmem169, Cutc, Ptprm, Polb, Arhgap17, Alyref, Commd6, Vars2, Trip11, Lmo4, Slc7a8, Rnf25, Ercc6l2, Zscan22, Atp6ap1, Pinx1, Slco4a1, Oas3, Ciao3, F11r, Ccdc43, Wasf2,
Parn, Rec8, Rapgef1, Micos13, Cbln3, Slc12a6, 4833439L19Rik, Tut4, Stpg2, Cenpf, Dnm2, Unc13a, Tex261, Btd, Dph6, Dars1, Dmtn, Catip, Epb41l5, Mtmr11, Cst3, Prmt6, Pdha1, Spata6l, Dip2b,
Slc6a21, Ccdc180, Arfip1, Meis3, Ocrl, Bsg, Cenatac, Atg2b, Sf3b6, Bag4, Cenpu, E4f1, Zfp472, Ints6, Marchf8, Lrrcc1, Inpp5f, Mrps18c, Exosc8, Timm8b, Srl, Eaf1, Eif1ad, Ndufc2, Mif4gd,
Incenp, Wdr36, Nup133, Metrnl, Hsf4, Tbc1d20, Arl15, Smyd5, Kansl2, Arl5c, Atp13a1, Bcas3, Hdac1, Gm20449, Nrg1, Hemk1, Grb2, Dnai3, Cog4, Ccdc127, Rexo2, Las1l, Zic4, Zbtb1, Mis12,
Tm2d3, Ubb, 4933424G06Rik, Gmcl1, Tgm1, Camk2n2, Ppan, Nup37, Pip4k2c, H2-T24, Syne3, Depdc1b, Scaf1, Arg1, Kctd7, Rc3h1, Sema5a, Mepce, Man1a, Elk4, Ten1, AB124611, Ska1, Tcn2, Papss1,
Dazap1, Tmem192, Sdc1, Serinc5, Fam174a, Polr3h, Appbp2, Hdlbp, Ndufv1, Ppp3cb, Tfe3, Egfl7, Slc18a1, Foxp1, Dram1, Zfp738, Paf1, Cldn15, Zfp273, Hbp1, Ca13, Tspan33, Nsmce1, Msi2, Gadd45b,
Spryd3, Ddi2, Dyrk1a, 6430550D23Rik, Cfap73, Cd1d1, Enpp4, Dusp12, Dusp11, Kirrel2, Nsun3, Epha2, Mpp1, Aars1, Nelfcd, Gclc, Kremen1, Amotl2, Nr1h2, Prdx2, Peli2, Myl12a, Primpol, Nagk, Taf7,
4930524J08Rik, Brd4, Tm6sf2, Eci1, Tob1, Tbc1d19, Slc35a2, Rfx5, Snapc2, Aup1, Pou6f1, Mcub, Ddx43, Atosa, Atg3, Dnph1, Zfp710, Atp13a3, Ggt1, Mad2l1, Spa17, Fam228b, Tapbpl, Smim10l1, Mrps22,
Casp6, Nucb1, Frat2, Cbx7, Patz1, Dffb, Foxred2, Ugdh, Zranb1, St7l, Arhgap22, Pex6, Emp3, Ctsl, Mettl2, Igsf8, Hs2st1, Fam110a, Cisd3, Sugct, Tmem131l, Zfp874a, Ctps1, 4930503L19Rik, Pam16,
Pgm3, Gm14137, Plbd1, Gpcpd1, Cbx5, Eif3g, Fam20b, Lrrc20, Spata1, Spns2, Btg3, Traf3ip3, Xab2, Gpbp1, Vegfa, Sarnp, Rnf220, Mamstr, Eya2, Oas2, Nol9, Slc39a7, Gstp3, Sqle, Arhgef12,
Tnfrsf1a, Zbtb25, Fars2, Apba3, Ift27, D930020B18Rik, Urb2, Med16, Avl9, Fem1b, Ky, Chrna9, Cntn2, Anks3, Mmp14, Pde4d, Rpusd3, Ecsit, Dcaf1, Tmem39b, Ebpl, Nrm, Jph4, Kctd14, Cln8,
Sting1, Arl5b, Parp3, Tbc1d15, Slfn3, Atg4c, Ippk, 4931422A03Rik, Dhrs7, Clasp1, Mosmo, Cox8b, Cd300a, Dlst, Ndrg3, Usp31, Pdhx, Abhd12, Kpnb1, Stk35, Mthfsl, Prr14l, Cdkn2a, Zfp111, Aebp2,
Rps27a, Fkbp14, Tial1, Inpp4a, Spred3, Pex11b, Kif11, Nsd2, Ankrd42, Trappc5, Gnb3, Sco2, Scp2, Ptpn1, Clic5, Ramacl, Klf5, Elp2, Susd4, Tle3, Lactb2, Atf2, Socs7, Ddx3y, Vbp1,
Rpusd1, Vps37b, Cse1l, Arl6, Igkv14-111, Terb1, Cchcr1, Dedd2, Adat2, Neurl4, Gtf2f1, Pdpk1, Hmox2, Prox1, Tmbim1, Gemin2, Rfng, Itm2b, Ngdn, Nifk, Irf7, Rmnd5b, Nubpl, Cd44, Ccdc86,
Eif2d, Kalrn, Klhl35, Appl2, Ythdc1, Ctdsp1, Fh1, Ralgapa1, Zfp36l1, Anxa2, Aco2, Gchfr, Spata32, Igf2, Arfgef2, Oxsm, Cyth3, Tspan1, Wdr37, Vps29, Arhgef1, Med1, Ylpm1, Acyp1, Ppp1cb,
Mbtps2, Naa16, Homer1, Spint1, Trappc11, Ptrhd1, Znrf3, Mipep, Fam117a, Rpe, Grin3b, Calm1, Iglj2, Ms4a6c, Cacna1e, Osbpl5, Atxn7l1, Mcu, Ankra2, C1galt1c1, Smpd1, Serpinb6b, Rcsd1, Dgka, Ccne1,
Smcr8, Kifap3, Cenpb, Romo1, Rad52, Pex13, Megf9, Yipf3, Mrpl20, Rabgap1l, Clcc1, Msh4, Sdf2, Ift20, Cmss1, Itpk1, Eno1, Ebag9, Zfp821, Hspb1, Pycr2, C2cd3, Klhl2, Rsph9, Sft2d2,
Serf1, Samd4, Wdpcp, Lamp1, Bcl2a1d, Zfp770, Zfp518b, Tspan13, Zfp974, Gas1, Ptk2, Ppp1r8, Dennd10, Stx3, Pold3, Slc49a4, Pin4, Brca1, Senp3, Styk1, Rnf103, Serinc1, Cebpzos, Adprm, Txk,
Arl6ip4, Stpg3, Neurl3, Itch, Rab11b, Nagpa, Plcl1, Zfp786, Dusp13, Rps16, Ehbp1l1, Vegfc, Lamtor1, Mprip, Serf2, Klrd1, Ccpg1, Ube3a, Phlpp1, Capzb, Entpd5, Mtmr6, Vamp2, Phc3, Dhdds,
Gprc5a, Hp1bp3, Zfp35, Mat2a, Ap4m1, Dph3, Uba2, Tc2n, Ing3, Adk, Zfp27, Mrps24, Mtss2, Scrib, Phospho2, Acp1, Cdc37, Taf3, Ubl3, Ehd1, Pkp3, Psen1, Mki67, Telo2, Sfpq,
Cops6, Cby1, Adgra3, Prcp, Wnt10b, Fan1, Cycs, Gm8369, Tnfrsf21, Ap1s1, Cep164, Crisp3, Gm28778, Acaca, Trib1, Rbmx, Cpne8, Smpd4, Als2, Dock10, Zfp184, Cat, Zfp64, Atad2, Ier2,
Zfp236, Taf11, Tmem100, Ube2f, Gm10778, Cisd2, Msantd3, Rab8a, Ptpra, Pitpnc1, Mbp, Ahcy, Tmem109, Cdk7, Dcaf8, Xylt2, Eme2, Mterf2, Fam114a2, Spsb1, Hsf2, Ero1a, Tnfrsf13c, Igkv14-130, Jrkl,
Ntn1, Lias, Rmnd1, Trem2, Tanc1, Necap2, Mro, Usp8, Pcyox1, Pithd1, Lims1, Micu2, Dnttip1, Cdc42ep2, Gstt2, Calcoco1, Zfp825, Gfm1, Jarid2, Esam, Xpnpep1, Enkur, Tmem43, Ube2h, Pld3,
Asf1b, Bcat2, Rev3l, Dctn2, Mxi1, Ino80, Gfer, Thap3, Gm29094, Insr, Wdr76, Tmem208, Zfp874b, Nub1, Apbb2, Tmem106a, Ankrd12, Tmem97, Derl3, E2f1, Polr1c, Garin5a, Trp53rkb, Maml1, Vmp1,
Fus, Gng2, Cdadc1, Spag1, Tmem86a, Mpi, Lrrc47, Tmem9b, Zranb3, Hoxb5, Dnajc8, Ndrg2, Chd1l, Ubac1, Cep152, Nt5dc1, Usp13, Mrpl38, Tmem11, Hypk, Ereg, Lsm7, Cd19, Marchf5, Kansl1,
Hspa14, Spag5, Adcy9, Pld4, Prrc2a, Iqck, A3galt2, Ctbp1, Rubcnl, Ndufa5, Cep44, Pafah1b1, Spart, Ncoa4, Lca5, Hsd17b8, Med29, Nudt5, Spmip2, Ndufb3, Pank2, Rgs3, Sh3bp5l, Zfp653, Tor1b,
Smox, Pcnx1, Recql5, Abcb10, Jmjd6, Smim5, Neb, Jmy, Ccl27a, Exoc3, Reep2, Oxr1, Rab3il1, Gm19684, Rsph1, Gspt1, Tbc1d10c, Polr1b, Adar, Klhl33, Paqr8, Rnf170, Zfp282, Styxl1, Polr2d,
Hycc2, Uevld, Tmem223, Fbxo25, Ifnar1, Pla2g15, Zscan12, Mtrex, Wwox, Slc35a1, Rab2b, Traj49, Pigp, Haus8, Abl1, Traf4, Snrnp25, Slc38a12, Slc35a5, Map7d1, Ap4b1, Plekho2, H2-Q6, Zgrf1, Mgat5,
Capn5, Mutyh, Cyp24a1, Mlh1, Srsf10, Ifi209, Pdgfc, Cd93, Dohh, Srp19, Zfp938, Ifi211, Cdkl5, Kctd12, Baz1a, Dpf1, Alkbh7, Trio, Ing4, Tmem238, Selenoi, Gnaz, Acad9, Ston2, Rdx,
Odad3, Rnf20, Med30, Pctp, Xntrpc, Rif1, Dgkq, Zfand5, Ogfod2, Snrpf, Clic1, Pitpnb, Rab11fip1, Rsph3a, Aff4, Zfp810, Sod1, Selenop, Pdia3, Lmcd1, Lmbr1, Scrt1, Pdzd9, Dnaaf19, Inka2,
Noa1, Ccnl1, Lyset, Kif23, Kpna2, Ccdc177, Pacrg, Mrps10, Tmcc3, Glt8d1, Cntrob, Snx18, Ube2d1, Rnasek, Ndufs1, Bod1l, Sarm1, Plod3, Rab11fip4, Usp32, Ppwd1, Hilpda, Zfp93, Pigh, 2010315B03Rik,
Dock11, Ccdc88b, Ablim2, Card10, Fam98b, H2-K1, Fbxo16, Fbxo31, Tmx4, Polr2a, Tjp2, Snapc3, Sra1, Taf4b, Ndufa7, Ccdc78, Lhpp, Ahdc1, Tmem123, Hoxb3, Trip6, Tcf12, Rwdd1, Rnase6, Szt2,
Pdia4, Rac2, Abhd17c, Trappc10, Akap7, Gpr85, Sec24b, Ddit4, Mrfap1, Slc36a4, Fbf1, Foxc1, St8sia6, Pear1, Fcmr, Prdx5, Extl3, Lrrfip2, Hectd2, Mtmr3, Spc25, Wdfy2, Rpp40, Zfp809, Tram1,
Gpt2, Rrp1, Tmem186, Gga1, Klhl26, Pabpc4, Thoc7, Ints3, Tmod3, Ddx46, Btbd9, Haus7, Pias2, Ywhag, Hpn, Saxo6, Hs1bp3, Abl2, Abhd13, Tnfrsf10b, Zswim1, Mus81, Rad23a, Nek1, Asap2,
Cyba, Pgp, Bacc1, Hectd4, Zfp655, Nedd4l, Sirpa, Immt, Ddx19a, 1810010H24Rik, Aff1, Pgf, Coxfa4l3, Fyb1, Brk1, Gstm4, Armc6, Tsc22d3, Ifit1, Zfp846, Sspo, Brd2, Lta, Cacnb4, Rpl15,
Def6, Gbe1, Umad1, Cdk2ap2, Tpra1, Pknox2, Ost4, Ighv3-6, Itpa, Lrp12, Ffar2, Rnf11, Mfap1a, Ric8b, Ifit3b, Myef2, Dlg4, Crem, Fam76a, Slc24a5, Myof, Ncf4, Slco5a1, Nckipsd, Mrpl52,
Got1, Oaf, Lamc1, Hspd1, Drg2, Tmem19, Thop1, Fgfr2, Snx21, Trappc1, Alg1, Sec61a2, Smarcc2, Slc20a1, Cdc42ep3, Dele1, Cenph, Fzd5, Axl, Pop5, Perm1, Ankib1, Ctbs, Mastl, Pigu,
Cntrl, Pabir1, Rpl6, Cfap126, Riok1, Rtl6, Cetn2, Tada2a, Tbck, Surf4, Usp11, Glt1d1, Mettl21a, Med31, H2-T23, Atp1a2, Nup50, Fzd9, Antkmt, Adprhl1, Ccdc93, Hes6, Dck, Ttc13, Nbr1,
Hemgn, Bclaf3, Emilin2, Hhex, Tbc1d17, Clec16a, Tor1aip2, Rrm1, Zfp1008, Zfp459, Mlx, Bhlhb9, Urm1, Rgs19, Gba1, Engase, Arhgef3, Zpbp2, Czib, Rb1, Ankle2, Lgr4, Igkv4-80, Ccser1, Matcap1,
Cep41, Igkv14-126, Ubxn2a, Fgr, Atp8b2, Jak3, Slfn4, D17H6S53E, Spc24, Zbtb33, Slx4, Tbc1d9, Net1, Faxc, Cd320, Pars2, 4930558K02Rik, Noc3l, Gm10762, Plpp2, Cd53, Clcn5, Aco1, Cdk5rap2, Acvr1c,
Tgfb3, Lzts1, Map3k8, Dpf3, Srprb, Mrpl36, Tbc1d8b, Pinlyp, Sppl2a, Cysltr2, Pla2g4a, Trp53i11, Abcc2, Dennd5a, Ikzf3, Vps35l, Rab3gap2, Hoxc6, Prkd2, Spata2, Epm2a, Rdh16, Trbv12-1, Tmem82, Med10,
Trim30b, Gm21981, Siral2, Ccnt1, Dctn5, Zfyve21, Gaa, Esf1, Nol10, Ppip5k1, Gm37240, Dpp4, Mis18a, Prorsd1, Nrtn, Atp11b, Pdcd11, Rp9, Tars3, Nid2, Odr4, Ighm, Cds2, Dsel, Utp20,
Fzd6, Mcur1, Camk2a, Hook1, Trps1, Zfp612, Mapk14, Gna11, Atp5f1e, Fam221b, Gm20721, Psmb1, Tcof1, Slain2, Socs4, Wdr41, Extl1, Eif2s3y, Naa10, Gpx1, Srrt, Tuft1, Rpl7l1, Rack1, Srsf11,
Tmod4, Supv3l1, Smim7, Tpm4, Atrip, Ncbp2, Ptger1, Fbxl12, Alkbh1, Gamt, Hoxc8, Usp53, Ing5, Rassf1, Igbp1, Mtx1, Sdhaf4, Abraxas2, Auh, Scfd2, Zfp280c, Uap1, Ube2s, Zbtb20, Jmjd8,
Mmp13, Psma7, Ap2b1, Kbtbd11, Crkl, Thada, Eif4e3, Rnpc3, Stard5, Mrps21, Drap1, Pnisr, Atf7ip, Kdm5a, Nme1, Eapp, Zfp696, Ern1, Pxn, Zfp882, Kpna4, Ercc4, Zfp395, Psmd1, 2210016L21Rik,
Cog6, Stk40, Slc5a6, Aldh1b1, Stard9, Siva1, Cry1, Nmt2, Arl6ip6, Fnta, Glrx3, Slc3a1, Pask, Kcna7, Rapgef3, Slc29a1, Gm20695, Fbxo34, Stim2, Tmem168, Phtf1, Arid5b, Deptor, Cmklr1, Bap1,
Samd1, Ipo7, Nlrc4, Atp6v1g2, Sec13, Tarbp2, Nol6, Pop7, Slc25a15, D3Ertd751e, Tsen15, Polr1g, Otub1, Clec2d, Irf2bp1, Rgs18, Atpaf1, Mavs, Mospd1, Ptp4a2, Pkn1, H2ac7, Gmeb2, Tbc1d14, Apbb1ip,
Pglyrp2, Ccdc90b, Ttc33, Fry, Kmt5c, Zcchc9, Nktr, Natd1, Aatf, Gm21738, Nop56, Arhgef2, Chchd6, Zfp28, Med13l, Cd180, Zcchc2, Zfp3, Cd96, Tlk1, Gfod1, Cnbd2, Rtl8b, Morf4l2, Seh1l,
Ogdh, Osbpl1a, Ptpn21, Egr1, Hs3st1, L3mbtl1, Ank1, Gm20390, Kcmf1, Arhgef9, Prkaa1, Ifi203, Ankrd50, Rcbtb1, Ncaph2, Zfas1, Rmdn1, Dtd2, Chpf2, Gm2a, Nphp1, Tfeb, Eif2s1, Ephb2, Ncdn,
Ss18l2, Prickle1, Gcnt1, Dhrs9, Tcf19, Ecpas, Abcd3, Inafm2, Ms4a19, Cct8, Rpsa, Smarcd2, Nrdc, Vps37c, Ascc3, Acp5, Mindy3, Dyrk1b, Wdhd1, Ankrd33b, Get3, Rhod, Dhx38, Slc3a2, Gm28051,
Dop1b, Pias1, Chchd3, Ssbp1, Tcf21, Elovl6, Hspb9, S100pbp, Umps, Rp2, Rigi, Kctd1, Sesn3, Cript, Nsun2, Abca7, Myo1e, Exoc1, Rbsn, Il1rl2, Spic, C3, Brwd3, Pkdcc, Zfp637,
Tysnd1, Mecp2, Timm8a1, Crbn, Chmp3, 2310009B15Rik, Fcgrt, Cnrip1, Cpt1a, Sgo1, Prkci, Pomt1, Treml2, Wdr91, Cap1, Dnah17, Fuz, Eid1, Uap1l1, Apcs, Npepl1, Tmsb4x, Ankrd39, Cs, Tlr2,
Pan2, Ltn1, Rinl, Txnl4a, Gde1, Ca9, Serpine2, Mrps16, Smc5, Usp34, C1galt1, Samsn1, Gramd1b, Rad17, Sptb, Itpripl2, Armc1, Fbxo7, Marcks, Ncoa2, Chek2, Anxa7, Mettl26, Ccl6, Tmem151a,
Gatd1, Evi5, Rpl7a, Pofut4, Mfap1b, Plag1, Arfrp1, Igkc, Zdhhc4, Manbal, Sipa1, Rpl21, Agtpbp1, Rgp1, Spag6, Xkr5, Creb3, B4galt4, Plxna1, Caprin1, Zfp873, Atp5mg, Ikbke, Tlcd1, Amigo1,
Mybpc2, Zfp746, Rab27a, Usp14, Prkce, Sla, Mrpl42, Eml4, B4galnt1, Map2k4, Sox15, Ppp1r21, Higd1a, Pgap3, Mlst8, Mrpl22, Bnip2, Mrpl58, Bcap31, Cep20, Kat8, Ldlrad3, Bbs12, 1700001O22Rik, Suv39h2,
Stmn1, Anp32e, Uhrf2, Mllt1, Dgcr8, Alad, Kctd17, Fn3krp, Nrarp, Peds1, Ppp1r16a, Zfp446, Gimap7, Dock5, Hnrnpll, Zdhhc23, Nlgn3, Smim24, Tent2, Elp1, Cited2, P4htm, Smim12, Tob2, Eif2s3x,
Rps18, Pxdc1, Rab25, Rpf1, Bbof1, Hpf1, Nat8f1, Golgb1, Zcchc8, Ubald1, Thbs3, Mpp2, Dhx33, Gbp5, Pnma1, Frmd8, Pfdn5, Il27ra, Necab2, Drc8, Ap2s1, Arhgef7, Kcnq5, Rnf123, Aldh4a1,
Nol11, Ccdc47, Wdr74, Dnajc30, Ctnnd1, Prpsap1, Fhdc1, Ppa2, Mtus1, Cimap3, Zfp773, Ercc6, Hscb, Pfdn1, Apc2, Commd5, Pdcd4, Ica1l, Tyw5, Gm11168, AW554918, Mageb3, H2bc27, H1f3, Nfkb2,
Mppe1, Zfp560, Erich3, Vma22, Camta2, Sez6l2, Suz12, Kcna3, Lrif1, Mios, Lrrc42, Mpc2, Gm10384, Anapc13, Zfp747l1, Sdhaf2, Gps2, Insm1, Trpm5, Shd, Zfp771, Jtb, Bloc1s1, P4hb, Nsun7,
Gm28036, Pik3r2, Slc9b2, Ptpn4, Phkg2, Zfp384, Osm, Cep295, Agpat2, Oard1, Pimreg, Msh6, Ltb4r2, Eif3m, Smarcd1, Snrpg, Abcg1, Aif1, Ccr1, Mef2c, Wfdc21, Zfp592, Ttc3, Ptpre, Mpdu1,
Pbxip1, Pstpip2, Kbtbd8, Fbxl4, Strap, Ccdc61, Stk32c, Zfyve28, Rgmb, Mrps30, Hjurp, Pvr, Mims2, Ak2, Prr11, Mbd4, Atf4, Zfp251, Uvssa, Drc2, Atmin, Jade2, Lysmd4, Cacfd1, Ap5s1,
Grpel1, Pdf, Exosc7, Arid1b, Gopc, Scfd1, Cdk5rap3, Pbrm1, Zfhx3, Taldo1, Dzip1l, Slc11a2, 1700064H15Rik, Mrpl49, Ola1, Zc3h12c, Tpp1, Ankhd1, Cercam, Rab14, Gprasp3, Fancm, Sp4, Fhip2b, Mettl6,
Grina, Rexo5, Tceanc2, Klhl23, Myo6, Dhrs1, Elac1, Arl10, Abca6, Zc3hav1, Wwc2, Xkr8, Dusp4, Ccdc138, Zmym2, U2surp, Dera, Aasdhppt, Cnot6l, Rell2, Tipin, Reps1, Itgam, Atp13a2, Arf5,
Ndufaf3, Ahcyl1, Lancl1, Dguok, Rnf208, Heatr3, Lsm5, Elob, Gas2l3, Zdhhc9, Herpud2, Fignl1, Niban3, Myl6b, Dnase1l2, Tmem179b, Dennd6b, Ccs, Osbpl7, Rnf181, Suco, Trim68, Pde8a, Mpz, Adamts10,
Zc3h13, Dock2, Pcbp3, Zbtb44, C730034F03Rik, Mgat4b, Polr1has, Rap1gds1, Tmbim4, Mcm8, Serac1, Cyb5r1, Cnnm4, Mtg2, Samhd1, Ate1, Zkscan6, Rab23, Swsap1, Fbxl20, Pdk2, Atp5if1, Rnf43, Rpl38, Setbp1,
Grk4, Pif1, Spag7, Zscan26, Anapc11, Carhsp1, Fut7, Rpl9, Mzt2, Glrx, Ppil4, Igkv4-53, Tbc1d12, Nop2, Impa1, Plekhb2, Rab35, Efcab7, Vps13a, Hibadh, Slc52a3, Serp1, Pigt, Ngb, Itgb5,
Ccdc18, Pcp4, Gm14326, Dbr1, Rpl8, Tap2, Pcgf1, Zbtb12, Myo5a, Evi2b, Aprt, Plppr2, Poln, Mgll, Lyl1, Igkv6-32, Cstad, Stk16, Nphp3, Tet1, Btbd8, Nthl1, Zfp268, Krr1, Glo1,
2310034G01Rik, Slc25a29, Rbm34, Ephb6, Kcnq3, Acsl3, Hps3, Ctdp1, Lif, C1qtnf5, Arrdc1, Cmtm6, Fn1, Trappc6a, Fstl3, Gnai2, Sf3b1, Ercc8, Rxylt1, Magee1, Epop, Gabpb1, Zfp959, Chac2, Idh1,
Pgrmc1, Kbtbd12, Cyb5d2, Plekhg5, Arf4, Rpa3, Lhx1, Bckdha, Slc31a2, Selenos, Arl14ep, Ctsd, Smyd3, Vamp3, Lmf1, Sh2d5, Utp11, Ikbip, Kcnmb4, Dnai7, Slc25a25, Gpr25, Col9a2, Pds5b, Abcb1b,
H2-D1, Yipf4, Fbxl6, Klhdc10, Lbhd1, Plin2, Cln6, Ppox, Morn1, Eif3a, Anapc1, Zfp760, Ap1g1, Supt7l, Clpp, Synrg, Zfp788, Noxo1, Ensa, Hus1, Fbxl17, Gm10941, Btbd10, Igkv1-135, Hdhd3,
Zscan21, Hk1, Rundc1, Cpsf4, Hc, Limk1, Usp15, Arfgap1, Ggnbp2, Mtg1, 9930111J21Rik2, Bak1, Hmg20b, Rps23, Tcerg1, Qtrt2, Brms1l, Ipp, Mnat1, Lsm10, Pak4, B3galt2, Crybg1, Pde10a, Coxfa4,
Sun2, Ccdc69, P2rx3, Slc7a1, Sik3, Prss16, Emc8, Foxo6, Catsperg1, Gm10719, Rin2, Rab39a, Ints2, Fbxl21, Spcs3, Gys1, Tpm3, Stk17b, Vps52, Sp100, Tmem25, Gpr65, Gstz1, 9130213A22Rik, Gphn,
Scamp2, H2-M3, Atxn1l, Cltc, Dapk3, Bicdl1, Folr2, Magt1, Tnk2, Slc25a35, Spice1, Atp6ap2, Hspa4l, Emc1, Gm14305, Ccdc126, Med26, Exoc4, Ncln, Gm20604, Tjap1, Pgbd5, Ppdpf, Fbxo38, Glcci1

Transcription factor: Kmt2a (lysine (K)-specific methyltransferase 2A)
